OMIM Gene-Disease Associations
Organism: Homo sapiens
Source: Harmonizome
Disease- or phenotype-causing gene mutations for heritable human diseases or phenotypes curated from biomedical publications

## renal cell carcinoma, papillary, 1
Genes: TFE3

## {migraine with or without aura, susceptibility to, 3}
Genes: MGR3

## emphysema due to aat deficiency
Genes: SERPINA1

## hypothyroidism, congenital, nongoitrous, 3
Genes: CHNG3

## muscular dystrophy-dystroglycanopathy (congenital with brain and eye anomalies), type a, 3
Genes: POMGNT1

## spastic paraplegia 11, autosomal recessive
Genes: SPG11

## {colon cancer, susceptibility to}
Genes: AURKA

## [polyunsaturated fatty acids plasma level qtl1]
Genes: PURAQTL1

## sebaceous tumors, somatic
Genes: LEF1

## {hirschsprung disease, susceptibility to, 6}
Genes: HSCR6

## {atrial fibrillation, familial, 5}
Genes: ATFB5

## [sodium serum level qtl 1]
Genes: TRPV4

## glaucoma 1, open angle, g
Genes: WDR36

## {coronary artery disease, autosomal dominant, 2}
Genes: LRP6

## [skin/hair/eye pigmentation 4, fair/dark skin]
Genes: SLC24A5

## macular degeneration, age-related, 15, suscepbitility to
Genes: C9

## goiter, familial, due to ttf-1 defect
Genes: NKX2-1

## ectodermal dysplasia/short stature syndrome
Genes: GRHL2

## platelet disorder, familial, with associated myeloid malignancy
Genes: RUNX1

## {osteoporosis, early-onset, susceptibility to, autosomal dominant}
Genes: WNT1

## diabetes mellitus, transient neonatal 2
Genes: ABCC8

## {obesity, variation in}
Genes: PPARGC1B

## ventricular tachycardia, catecholaminergic polymorphic, 1
Genes: RYR2

## [skin/hair/eye pigmentation 3, blue/green eyes]
Genes: TYR

## [alpha-actinin-3 deficiency]
Genes: ACTN3

## spastic paraplegia 42, autosomal dominant
Genes: SLC33A1

## heinz body anemias, alpha-
Genes: HBA1

## [erythrocytosis, familial, 1]
Genes: EPOR

## ?rienhoff syndrome
Genes: TGFB3

## small fiber neuropathy
Genes: SCN9A

